Human papillomavirus type 87 putative E1 protein (gene: e1)
Homo sapiens, Enrichr library Virus-Host PPI P-HIPSTer 2020

Set type: human proteins that interact, or are predicted to interact, with a virus or viral protein
Resource: http://phipster.org/

Genes (20):
ATM, BRCA1, ELAVL1, GRB2, MDM2, NPM1, SFN, SRC, STAT1, STAT3, TAP2, TERF2, TK1, VCP, YWHAB, YWHAE, YWHAG, YWHAH, YWHAQ, YWHAZ
